sulfur compound binding
Pseudomonas aeruginosa PAO1, Gene Ontology annotations

Binding to a sulfur compound.

Identifier: GO:1901681
Synonyms: sulfur molecular entity binding
Parent terms: is a binding
Child terms with annotated genes: penicillin binding (7); thiamine binding (3); thiamine pyrophosphate binding (15); phosphopantetheine binding (13); sulfate binding (2); glutathione binding (2); acyl-CoA binding (2); S-adenosyl-L-methionine binding (6)
Aspect: molecular function
Evidence codes: IEA electronic annotation

Genes annotated directly (1):
- sbp (sulfate-binding protein): enables, IEA

Further genes annotated to more specific terms (46):
acpP, ambB, ambE, aruI, cysP, dacC, dxs, ftsI, gcdH, gcl, ilvI, mdlC, moaA1, moaA2, mrcB, PA0222, PA0775, PA0975, PA1221, PA1417, PA1869, PA2035, PA2108, PA2377, PA2402,
PA2813, PA2821, PA3250, PA3327, PA3506, PA4078, PA4180, PA4863, PA5514, pbpA, pbpC, pchE, pchF, phzM, ponA, poxB, pqqE, pvdD, pvdJ, pvdL, sucA
